Organism: Danio rerio
Source: Gene Ontology annotations
Aspect: biological process
Evidence codes: IMP mutant phenotype

Genes annotated directly (1):
- fbxw7 (F-box and WD repeat domain containing 7): acts upstream of or within, IMP PMID:26538655

GO term: negative regulation of myelination
Any process that stops, prevents, or reduces the frequency, rate or extent of the formation of a myelin sheath around nerve axons.
Identifier: GO:0031642
Synonyms: down regulation of myelination; down-regulation of myelination; downregulation of myelination
Parent terms: is a regulation of myelination; is a negative regulation of nervous system process; is a negative regulation of cellular process
Regulates: negatively regulates myelination
